# ascus membrane

Organism: Candida albicans SC5314
Source: Gene Ontology annotations
Aspect: cellular component
Evidence codes: IEA electronic annotation

A double layer of lipid molecules that surrounds an ascus, a capsule containing the sexual spores in some fungi.

Genes annotated directly (1):
- LSP1 (lipid-binding protein): located in, IEA

Identifier: GO:0036362
Parent terms: is a membrane
